Organism: Aspergillus nidulans FGSC A4
Source: Gene Ontology annotations
Aspect: molecular function
Evidence codes: IBA biological aspect of ancestor; IEA electronic annotation

Genes annotated directly (1):
- ANIA_08188: enables, IBA; IEA

GO term: GTP cyclohydrolase I activity
Catalysis of the reaction: GTP + H2O = 7,8-dihydroneopterin 3'-triphosphate + formate + H+.
Identifier: GO:0003934
Parent terms: is a GTP cyclohydrolase activity
